PASIREOTIDE PAMOATE
Homo sapiens, DGIdb

Targets (4):
- SSTR1 (somatostatin receptor 1): agonist; ChEMBL
- SSTR2 (somatostatin receptor 2): agonist; ChEMBL
- SSTR3 (somatostatin receptor 3): agonist; ChEMBL
- SSTR5 (somatostatin receptor 5): agonist; ChEMBL
